Mycobacterium tuberculosis H37Rv: curated Gene Ontology annotations (part 4 of 12)
Source: UniProt-GOA
Evidence codes: EXP inferred from experiment; HDA high-throughput direct assay; HEP high-throughput expression pattern; IC inferred by curator; IDA direct assay; IEP expression pattern; IGC genomic context; IGI genetic interaction; IMP mutant phenotype; IPI physical interaction; ISS sequence or structural similarity; NAS non-traceable author statement; TAS traceable author statement

iron ion binding (molecular function, GO:0005506)
- kshA: enables, IDA PMID:19234303
- Rv0805: enables, IDA PMID:16313172; enables, IDA PMID:19801656
- ideR: enables, IDA PMID:7591059
- hsaC: enables, IDA PMID:19300498
- map: enables, IDA PMID:20038112
- nrdB: enables, IDA PMID:19321420
- sodB (Superoxide dismutase [Fe]): enables, IDA PMID:7877174
- map-1: enables, IDA PMID:20363127
- Rv3398c: enables, IDA PMID:15060088

iron ion sequestering activity (molecular function, GO:0140315)
- bfrB: enables, IDA PMID:21494619

iron-responsive element binding (molecular function, GO:0030350)
- acn: enables, IDA PMID:17384188

iron-sulfur cluster binding (molecular function, GO:0051536)
- whiB3: enables, IDA PMID:18550384
- udgB: enables, IDA PMID:17588829

isochorismate pyruvate lyase activity (molecular function, GO:0043904)
- mbtI: enables, IDA PMID:16923875; enables, IDA PMID:17240979; enables, EXP PMID:20512795

isochorismate synthase activity (molecular function, GO:0008909)
- menF (Putative isochorismate synthase MenF): enables, ISS
- mbtI: enables, IDA PMID:16923875; enables, IDA PMID:17240979; enables, EXP PMID:20512795

isocitrate dehydrogenase (NADP+) activity (molecular function, GO:0004450)
- icd-2 (Isocitrate dehydrogenase [NADP] 2): enables, IDA PMID:16194279
- icd-1 (Isocitrate dehydrogenase [NADP] 1): enables, IDA PMID:8959151; enables, IDA PMID:16194279; enables, EXP PMID:23409873

isocitrate lyase activity (molecular function, GO:0004451)
- aceAb (Putative isocitrate lyase subunit B): enables, ISS
- icl (Isocitrate lyase): enables, IDA PMID:10572116; enables, IDA PMID:16689789; enables, EXP PMID:24354272
- aceAa (Putative isocitrate lyase subunit A): enables, IDA PMID:10572116; enables, IDA PMID:16689789; enables, ISS

isoleucine-tRNA ligase activity (molecular function, GO:0004822)
- ileS (Isoleucine--tRNA ligase): enables, IMP PMID:8756461

ketol-acid reductoisomerase activity (molecular function, GO:0004455)
- ilvC (Ketol-acid reductoisomerase (NADP(+))): enables, EXP PMID:26876563

ketosteroid monooxygenase activity (molecular function, GO:0047086)
- kshA: enables, IDA PMID:19234303
- hmp: enables, IDA PMID:19234303

lactoperoxidase activity (molecular function, GO:0140825)
- dyp: enables, EXP PMID:24855650; enables, EXP PMID:34751132

lactose transmembrane transporter activity (molecular function, GO:0015155)
- PPE51: enables, IMP PMID:32138343

laminin binding (molecular function, GO:0043236)
- glcB: enables, IPI with UniProtKB:P25391 PMID:16677310

lead ion binding (molecular function, GO:0032791)
- cmtR: enables, IDA PMID:15966722

ligase activity (molecular function, GO:0016874)
- fadD29: enables, IMP PMID:15042094; enables, IMP PMID:20553505
- fadD32: enables, IMP PMID:15042094
- fadD30: enables, IMP PMID:15042094
- fadD26: enables, IMP PMID:15042094
- fadD22: enables, IDA PMID:18158259; enables, IMP PMID:20553505

ligase activity, forming carbon-oxygen bonds (molecular function, GO:0016875)
- Rv2275: enables, IDA PMID:20852636

lipase activity (molecular function, GO:0016298)
- cut6: enables, IDA PMID:19225166
- lipV: enables, IDA PMID:24234750

lipid carrier activity (molecular function, GO:0005319)
- lppX (Putative phthiocerol dimycocerosate transporter LppX): enables, IDA PMID:16541102

lipoate synthase activity (molecular function, GO:0016992)
- lipA (Lipoyl synthase): enables, EXP PMID:26841001

lipoic acid binding (molecular function, GO:0031405)
- dlaT: enables, IDA PMID:16045627

lipopolysaccharide-1,5-galactosyltransferase activity (molecular function, GO:0035496)
- glfT2: enables, IDA PMID:11304545; enables, IDA PMID:16704275

lipopolysaccharide-1,6-galactosyltransferase activity (molecular function, GO:0008921)
- glfT2: enables, IDA PMID:11304545; enables, IDA PMID:16704275; enables, IDA PMID:18248822

lipoyl(octanoyl) transferase activity (molecular function, GO:0033819)
- lipB (Octanoyltransferase): enables, IDA PMID:16735476

lipoyl-dependent peroxiredoxin activity (molecular function, GO:0160319)
- ahpC: enables, EXP PMID:12084012; enables, EXP PMID:14871480; enables, IDA PMID:10766746
- ahpD: enables, IDA PMID:10766746

long-chain fatty acid [acyl-carrier-protein] ligase activity (molecular function, GO:0008922)
- fadD32: enables, EXP PMID:19436070
- fadD10 (Medium/long-chain-fatty-acid--[acyl-carrier-protein] ligase FadD10): enables, EXP PMID:22451903; enables, EXP PMID:23625916
- mbtM: enables, IDA PMID:16461464; enables, ISS

long-chain fatty acid-CoA ligase activity (molecular function, GO:0004467)
- fadD6: enables, EXP PMID:15984864; enables, EXP PMID:19182784; enables, EXP PMID:25490545
- fadD15 (Long-chain-fatty-acid--CoA ligase FadD15): enables, IDA PMID:15042094; enables, EXP PMID:19182784
- fadD19: enables, IDA PMID:15042094; enables, EXP PMID:19182784; enables, EXP PMID:15984864
- fadD17: enables, IDA PMID:15042094; enables, EXP PMID:19182784
- fadD8 (Medium/long-chain-fatty-acid--CoA ligase FadD8): enables, EXP PMID:19182784
- fadD13: enables, EXP PMID:19182784; enables, EXP PMID:20027301

long-chain fatty acyl-CoA dehydrogenase activity (molecular function, GO:0004466)
- fadE5 (Broad-specificity linear acyl-CoA dehydrogenase FadE5): enables, EXP PMID:32601219

long-chain-alcohol O-fatty-acyltransferase activity (molecular function, GO:0047196)
- tgs2: enables, EXP PMID:15262939
- Rv3480c: enables, IDA PMID:15262939
- tgs1: enables, IDA PMID:15262939
- Rv3740c: enables, IDA PMID:15262939

mRNA 3'-UTR binding (molecular function, GO:0003730)
- acn: enables, IDA PMID:17384188

mRNA binding (molecular function, GO:0003729)
- acn: enables, IDA PMID:17384188

magnesium ion binding (molecular function, GO:0000287)
- trpC: enables, IDA PMID:16337227
- suhB: enables, IDA PMID:11914086
- purN (Phosphoribosylglycinamide formyltransferase): enables, IDA PMID:19394344
- ppk (Polyphosphate kinase): enables, IDA PMID:21179463
- corA: enables, IDA PMID:19346249
- glmU: enables, IDA PMID:19237750
- parA: enables, IDA PMID:20810423
- tcrY: enables, IDA PMID:19962420
- glnA1: enables, IDA PMID:7937767; enables, IDA PMID:16027359; enables, IDA PMID:19695264
- obg: enables, IDA PMID:21352546
- aceE (Pyruvate dehydrogenase E1 component): enables, IDA PMID:16045627
- ligB: enables, IDA PMID:14985346
- otsB (Trehalose-phosphate phosphatase): enables, IDA PMID:15703182; enables, IDA PMID:15708675
- panC: enables, IDA PMID:11669627
- aroK: enables, IDA PMID:15583379
- recA: enables, IDA PMID:12167644; enables, IDA PMID:12853636
- trpE: enables, IDA PMID:18952181
- kgd: enables, IDA PMID:16027371; enables, IDA PMID:20416504
- ligA: enables, IDA PMID:14985346
- prs (Ribose-phosphate pyrophosphokinase): enables, IDA PMID:21045009
- Rv1692: enables, IDA PMID:23801751
- cysQ: enables, IDA PMID:18454554
- gmk: enables, IDA PMID:16288457
- Rv1364c: enables, IDA PMID:19700407
- pstP (Serine/threonine protein phosphatase PstP): enables, IDA PMID:10200974
- cya: enables, IDA PMID:11431477
- prrA: enables, IDA PMID:16434396
- ppa: enables, IDA PMID:16239227
- ispD: enables, IDA PMID:17921290; enables, IDA PMID:18047786
- hisE (Phosphoribosyl-ATP pyrophosphatase): enables, IDA PMID:18560150
- citE (Citrate lyase subunit beta-like protein): enables, IPI PMID:17064730
- bioD: enables, IDA PMID:20565114
- korB: enables, IDA PMID:19936047
- devS: enables, IDA PMID:17600145
- gyrB: enables, IDA PMID:11266418
- proC (Pyrroline-5-carboxylate reductase): enables, IDA PMID:16199181
- ligD: enables, IDA PMID:15499016; enables, IDA PMID:16023671
- rmlA: enables, ISS
- wecA (Decaprenyl-phosphate N-acetylglucosaminephosphotransferase): enables, ISS
- dosT: enables, IDA PMID:17600145
- gpgS: enables, IDA PMID:18221489; enables, IDA PMID:19015727
- topA: enables, IDA PMID:8921893
- Rv1647: enables, IDA PMID:15500449
- dut: enables, IDA PMID:15276840
- Rv1086: enables, IDA PMID:11152452
- vapC5: enables, IDA PMID:18952600
- tmk: enables, IDA PMID:11469859
- dapD: enables, IDA PMID:19394346
- mazG: enables, IDA PMID:20529853
- PE_PGRS11 (PE-PGRS family protein PE_PGRS11): enables, IDA PMID:20558725
- hisG: enables, IDA PMID:12511575
- adoK: enables, IDA PMID:14594827
- uvrD2: enables, IDA PMID:17376770
- ilvG: enables, IDA PMID:20884690
- gmhB: enables, ISS
- ftsZ: enables, IDA PMID:10869082
- dxs: enables, IDA PMID:12499403
- uvrD1: enables, IDA PMID:17376770
- ilvB1: enables, IDA PMID:16111681
- glcB: enables, IDA PMID:16877713
- ftsE: enables, IDA PMID:16416128
- mbtI: enables, IDA PMID:16923875; enables, IDA PMID:17240979
- panB: enables, IDA PMID:12515554
- icd-2: enables, IDA PMID:16194279
- pyrH: enables, IDA PMID:21035424
- Rv2402 (Trehalase): NOT enables, IDA PMID:17319935
- Rv3377c: enables, IDA PMID:19574210
- gyrA: enables, IDA PMID:11266418
- Rv3806c: enables, IDA PMID:15878857
- dxr: enables, IDA PMID:16321944
- Rv3398c: enables, IDA PMID:15060088
- leuA: enables, IDA PMID:16684501; enables, IDA PMID:17577419
- icd-1: enables, IDA PMID:16194279
- pimA: enables, IDA PMID:15939292
- uppS: enables, IDA PMID:15516568

maltose alpha-D-glucosyltransferase activity (molecular function, GO:0047471)
- treS: enables, IDA PMID:10658666; enables, IDA PMID:18505459; enables, TAS

maltose binding (molecular function, GO:1901982)
- lpqY (Trehalose-binding lipoprotein LpqY): NOT enables, IDA PMID:35775983

manganese ion binding (molecular function, GO:0030145)
- glnA1: enables, IDA PMID:7937767
- pncA: enables, IDA PMID:18201201
- panC: enables, IDA PMID:11669627
- recA: enables, IDA PMID:11850426; enables, IDA PMID:12853636
- prs: enables, IDA PMID:21045009
- Rv1692: enables, IDA PMID:23801751
- cysQ: enables, IDA PMID:18454554
- Rv0805: enables, IDA PMID:16313172; enables, IDA PMID:17059828; enables, IDA PMID:19801656
- Rv1364c: enables, IDA PMID:19016841; enables, IDA PMID:19700407
- pstP: enables, IDA PMID:10200974; enables, IDA PMID:15530359
- cya: enables, IDA PMID:11431477
- pknD (Serine/threonine-protein kinase PknD): enables, IDA PMID:9119030
- ideR: enables, IDA PMID:7591059
- ispD: enables, IDA PMID:17921290
- aroG: enables, IDA PMID:16288916
- lipJ: enables, IDA PMID:15678099
- proC: enables, IDA PMID:16199181
- ligD: enables, IDA PMID:15499016; enables, IDA PMID:16023671; enables, IDA PMID:21255731
- wecA: enables, ISS
- nrdB: enables, IDA PMID:19321420
- relA: enables, IDA PMID:10375643
- Rv1647: enables, IDA PMID:15500449
- Rv1086: enables, IDA PMID:11152452
- Rv1264: enables, IDA PMID:11839758
- pknI (Serine/threonine-protein kinase PknI): enables, IDA PMID:15177288
- dxs: enables, IDA PMID:12499403
- Rv0386: enables, IDA PMID:15955067
- ftsE: enables, IDA PMID:16416128
- trcS: enables, IDA PMID:10089160
- otsA: enables, IDA PMID:12473104
- pknB: enables, IDA PMID:10531215
- dxr: enables, IDA PMID:15065882
- Rv3398c: enables, IDA PMID:15060088
- leuA: enables, IDA PMID:16684501
- uppS: enables, IDA PMID:15516568

mannose-1-phosphate guanylyltransferase (GTP) activity (molecular function, GO:0004475)
- manB (Mannose-1-phosphate guanylyltransferase): enables, EXP PMID:34644596; enables, EXP PMID:11302803

mannosyltransferase activity (molecular function, GO:0000030)
- mptA (Alpha-(1->6)-mannopyranosyltransferase A): enables, IMP PMID:17714444
- mgtA (GDP-mannose-dependent alpha-mannosyltransferase): enables, IDA PMID:19395496
- pimB: enables, IDA PMID:10531370; enables, IMP PMID:18178556
- pimA: enables, IDA PMID:15939292

mechanosensitive monoatomic ion channel activity (molecular function, GO:0008381)
- mscL: enables, IDA PMID:10846181

medium-chain fatty acid-CoA ligase activity (molecular function, GO:0031956)
- fadD6: enables, EXP PMID:19182784; enables, EXP PMID:15984864
- fadD19: enables, EXP PMID:15042094; enables, EXP PMID:15984864; enables, EXP PMID:19182784
- fadD17: enables, EXP PMID:19182784
- fadD8: enables, EXP PMID:19182784

medium-chain fatty acyl-CoA dehydrogenase activity (molecular function, GO:0070991)
- fadE5: enables, EXP PMID:32601219

metal ion binding (molecular function, GO:0046872)
- desA2 (Putative acyl-[acyl-carrier-protein] desaturase DesA2): enables, IDA PMID:15929999
- ligD: enables, IDA PMID:16476729
- atsG: enables, IDA PMID:19734172
- sodC (Superoxide dismutase [Cu-Zn]): NOT enables, IDA PMID:15155722
- groES (Co-chaperonin GroES): enables, IDA PMID:11807250

metalloaminopeptidase activity (molecular function, GO:0070006)
- map: enables, IDA PMID:19688379
- map-1: enables, IDA PMID:19688379

metalloexopeptidase activity (molecular function, GO:0008235)
- mec (CysO-cysteine peptidase): enables, IDA PMID:16104727

methionine-tRNA ligase activity (molecular function, GO:0004825)
- metG (Methionine--tRNA ligase): enables, IDA PMID:9607323

methylisocitrate lyase activity (molecular function, GO:0046421)
- icl: enables, IDA PMID:16689789; enables, IDA PMID:16879647
- aceAa: enables, IDA PMID:16689789

methylthioadenosine nucleosidase activity (molecular function, GO:0008930)
- mtnN: enables, ISS

methyltransferase activity (molecular function, GO:0008168)
- mmaA1: enables, IMP PMID:20472794
- mmaA2: enables, IMP PMID:20472794
- mmaA4: enables, IMP PMID:12473649

microtubule binding (molecular function, GO:0008017)
- mce1A: enables, IMP PMID:12438361

midchain alkane hydroxylase activity (molecular function, GO:0080133)
- alkB (Fatty acid desaturase domain-containing protein): enables, IDA PMID:11872725

molecular adaptor activity (molecular function, GO:0060090)
- pup (Prokaryotic ubiquitin-like protein Pup): enables, EXP PMID:20953180

molecular function inhibitor activity (molecular function, GO:0140678)
- garA: enables, EXP PMID:19318624; enables, IDA (has input UniProtKB:O53203) PMID:19318624; enables, IDA (has input UniProtKB:P9WIS5) PMID:19318624

molybdate ion binding (molecular function, GO:0030973)
- modA (Molybdate-binding protein ModA): enables, ISS

monoacylglycerol lipase activity (molecular function, GO:0047372)
- cut7: enables, IDA PMID:20103719
- Rv0183 (Monoacylglycerol lipase): enables, IDA PMID:17784850

mycothiol synthase activity (molecular function, GO:0035447)
- mshD (Mycothiol acetyltransferase): enables, IDA PMID:12375100; enables, TAS; enables, IMP PMID:16923891

mycothione reductase [NAD(P)H] activity (molecular function, GO:0050627)
- mtr: enables, IDA PMID:10512639; enables, TAS

neutral sphingomyelin phosphodiesterase activity (molecular function, GO:0061751)
- spmT (Sphingomyelinase): enables, IDA PMID:26036301

nickel cation binding (molecular function, GO:0016151)
- ureB (Urease subunit beta): enables, IDA PMID:7559354
- ideR: enables, IDA PMID:7591059; enables, IDA PMID:15456786
- ureA (Urease subunit gamma): enables, IDA PMID:7559354
- pknJ: enables, IDA PMID:20520732
- ureC (Urease subunit alpha): enables, IDA PMID:7559354

nicotinamidase activity (molecular function, GO:0008936)
- pncA: enables, IDA PMID:18201201

nicotinamide phosphoribosyltransferase activity (molecular function, GO:0047280)
- pncB2 (Nicotinate phosphoribosyltransferase pncB2): enables, IDA PMID:18490451
- pncB1 (Nicotinate phosphoribosyltransferase pncB1): enables, IDA PMID:18490451

nicotinate phosphoribosyltransferase activity (molecular function, GO:0004516)
- pncB2: enables, IDA PMID:18490451
- pncB1: enables, IDA PMID:18490451

nicotinate-nucleotide diphosphorylase (carboxylating) activity (molecular function, GO:0004514)
- nadC (Nicotinate-nucleotide pyrophosphorylase [carboxylating]): enables, IDA PMID:9862811

nitrate reductase activity (molecular function, GO:0008940)
- narG (Nitrate reductase alpha subunit): enables, IGI with UniProtKB:O06560 PMID:21048946
- narH (4Fe-4S ferredoxin-type domain-containing protein): enables, IGI with UniProtKB:P9WJQ3 PMID:21048946

nitric oxide binding (molecular function, GO:0070026)
- devS: enables, IDA PMID:17371046; enables, IDA PMID:17609369; enables, IDA PMID:17600145
- dosT: enables, IDA PMID:17609369; enables, IDA PMID:17600145

nitric oxide dioxygenase [NAD(P)H] activity (molecular function, GO:0008941)
- glbO: NOT enables, IDA PMID:12741834
- glbN: enables, IDA PMID:11959913

nitrite efflux transmembrane transporter activity (molecular function, GO:0015514)
- nirD (Nitrite reductase (NADH) small subunit): enables, IGI with UniProtKB:O53674 PMID:21048946

nuclease activity (molecular function, GO:0004518)
- ndkA: enables, IDA PMID:15888727

nucleic acid binding (molecular function, GO:0003676)
- rbpA: enables, EXP PMID:26040003

nucleoside diphosphate kinase activity (molecular function, GO:0004550)
- adk: enables, IDA PMID:12793861

nucleotide binding (molecular function, GO:0000166)
- ligD: enables, IDA PMID:17174332
- rsbW (Anti-sigma-F factor RsbW): enables, IDA PMID:18722345

nucleotidyltransferase activity (molecular function, GO:0016779)
- mbtA: enables, IDA PMID:9831524

o-succinylbenzoate-CoA ligase activity (molecular function, GO:0008756)
- menE (Probable 2-succinylbenzoate--CoA ligase): enables, IDA PMID:18762421

ornithine carbamoyltransferase activity (molecular function, GO:0004585)
- argF (Ornithine carbamoyltransferase): enables, IDA PMID:1406593

oxaloacetate decarboxylase activity (molecular function, GO:0008948)
- mhpE (Oxaloacetate decarboxylase): enables, EXP PMID:23614353

oxidized purine nucleobase lesion DNA N-glycosylase activity (molecular function, GO:0008534)
- nei1: enables, IDA PMID:20031487
- fpg1: enables, IDA PMID:20031487

oxidized pyrimidine nucleobase lesion DNA N-glycosylase activity (molecular function, GO:0000703)
- nei1: enables, IDA PMID:20031487

oxidoreductase activity (molecular function, GO:0016491)
- mscR: enables, IDA PMID:12809551
- kgd: enables, IDA PMID:16045627
- ahpC: enables, IDA PMID:11001062
- egtB: enables, ISS
- nrdB: enables, IDA PMID:19321420
- cyp121: enables, IDA PMID:18818197
- mpt53 (Soluble secreted antigen MPT53): enables, IDA PMID:14597624

oxidoreductase activity, acting on CH-OH group of donors (molecular function, GO:0016614)
- fgd1: enables, IDA PMID:18434308; enables, TAS

oxidoreductase activity, acting on NAD(P)H (molecular function, GO:0016651)
- aroC: enables, IDA PMID:18445278

oxidoreductase activity, acting on NAD(P)H, quinone or similar compound as acceptor (molecular function, GO:0016655)
- lpdC: enables, IDA PMID:11560483
- lpdA: enables, IDA PMID:15456792

oxidoreductase activity, acting on a heme group of donors, nitrogenous group as acceptor (molecular function, GO:0016677)
- katG: enables, IDA PMID:10080924

oxidoreductase activity, acting on a sulfur group of donors, NAD(P) as acceptor (molecular function, GO:0016668)
- lpdA: NOT enables, IDA PMID:15456792

oxidoreductase activity, acting on paired donors, with incorporation or reduction of molecular oxygen, NAD(P)H as one donor, and incorporation of one atom of oxygen (molecular function, GO:0016709)
- ethA: enables, IDA PMID:14610090

oxidoreductase activity, acting on paired donors, with incorporation or reduction of molecular oxygen, reduced flavin or flavoprotein as one donor, and incorporation of one atom of oxygen (molecular function, GO:0016712)
- hsaA: enables, IDA PMID:20448045

oxidoreductase activity, acting on paired donors, with oxidation of a pair of donors resulting in the reduction of molecular oxygen to two molecules of water (molecular function, GO:0016717)
- cyp121: enables, IDA PMID:19416919

oxidoreductase activity, acting on the CH-CH group of donors (molecular function, GO:0016627)
- menJ (Menaquinone reductase): enables, IMP PMID:26436137
- Rv2074: enables, IDA PMID:27364382

oxidoreductase activity, acting on the CH-NH group of donors, NAD or NADP as acceptor (molecular function, GO:0016646)
- hsaB: enables, IDA PMID:20448045

oxidoreductase activity, acting on the CH-OH group of donors, oxygen as acceptor (molecular function, GO:0016899)
- pdxH: enables, IDA PMID:22110704

oxoglutarate dehydrogenase (succinyl-transferring) activity (molecular function, GO:0004591)
- kgd: NOT enables, IDA PMID:16045627; enables, EXP PMID:21867916
- dlaT: NOT enables, IDA PMID:16045627
- lpdC: NOT enables, IDA PMID:16045627

oxygen binding (molecular function, GO:0019825)
- glbO: enables, IDA PMID:11796724; enables, IDA PMID:11900532
- devS: enables, IDA PMID:17371046; enables, IDA PMID:17609369; enables, IDA PMID:17600145
- dosT: enables, IDA PMID:17609369; enables, IDA PMID:17600145
- glbN: enables, IDA PMID:10500158

oxygen sensor activity (molecular function, GO:0019826)
- devS: enables, IDA PMID:19463006; enables, IDA PMID:17600145
- dosT: enables, IDA PMID:17600145

palmitoyltransferase activity (molecular function, GO:0016409)
- papA3 (Acyltransferase PapA3): enables, IDA PMID:19276083

pantetheine-phosphate adenylyltransferase activity (molecular function, GO:0004595)
- coaD (Phosphopantetheine adenylyltransferase): enables, IDA PMID:15322293; enables, EXP PMID:20851704

pantoate-beta-alanine ligase activity (molecular function, GO:0004592)
- panC: enables, IDA PMID:11669627; enables, IDA PMID:12717031; enables, IDA PMID:16460002

pantothenate kinase activity (molecular function, GO:0004594)
- coaA (Pantothenate kinase): enables, IDA PMID:17679145; enables, IDA PMID:19307712; enables, IDA PMID:20576686
- coaX (Type III pantothenate kinase): NOT enables, IDA PMID:20576686

penicillin binding (molecular function, GO:0008658)
- pbpA (Peptidoglycan D,D-transpeptidase PbpA): enables, IDA PMID:22365933; enables, IMP PMID:29530985
- ponA1 (Penicillin-binding protein A1): enables, IDA PMID:11802794

peptidase activity (molecular function, GO:0008233)
- hip1: NOT enables, IDA PMID:17428787
- dop: enables, IDA PMID:20798673

peptide binding (molecular function, GO:0042277)
- oppA: enables, IDA PMID:20808924

peptide deformylase activity (molecular function, GO:0042586)
- def (Peptide deformylase): enables, IDA PMID:15896710; enables, IDA PMID:19008098

peptide transmembrane transporter activity (molecular function, GO:1904680)
- oppA: enables, IDA PMID:20808924

peptide-methionine (S)-S-oxide reductase activity (molecular function, GO:0008113)
- msrA: enables, IDA PMID:19040639; enables, TAS

peptidoglycan L,D-transpeptidase activity (molecular function, GO:0071972)
- ldtA (L,D-transpeptidase 1): enables, IDA PMID:18408028

peptidoglycan binding (molecular function, GO:0042834)
- arfA (Peptidoglycan-binding protein ArfA): enables, IDA PMID:22206986

peptidoglycan glycosyltransferase activity (molecular function, GO:0008955)
- ftsW (Probable peptidoglycan glycosyltransferase FtsW): enables, ISS
- ponA2 (Penicillin-binding protein A2): enables, ISS
- ponA1: enables, ISS

peptidyl-prolyl cis-trans isomerase activity (molecular function, GO:0003755)
- ppiA (Peptidyl-prolyl cis-trans isomerase A): enables, IDA PMID:15479239
- tig (Trigger factor): enables, EXP PMID:36671761

peptidyl-tRNA hydrolase activity (molecular function, GO:0004045)
- pth (Peptidyl-tRNA hydrolase): enables, IDA PMID:17516842

peroxidase activity (molecular function, GO:0004601)
- katG: enables, IDA PMID:9006925
- ahpE (Alkyl hydroperoxide reductase E): enables, IDA PMID:15701515
- tpx: enables, IDA PMID:19340292
- ahpC: enables, IDA PMID:11799204
- dyp: enables, IDA PMID:24855650

peroxiredoxin activity (molecular function, GO:0051920)
- ahpE: enables, IDA PMID:19737009
- tpx: enables, IDA PMID:14871480; enables, IDA PMID:16884737
- ahpC: enables, IDA PMID:14871480

peroxynitrite isomerase activity (molecular function, GO:0062213)
- Rv2717c (Peroxynitrite isomerase 1): enables, EXP PMID:32295384

phenylacetone monooxygenase activity (molecular function, GO:0033776)
- ethA: enables, IDA PMID:14610090

phosphatase activity (molecular function, GO:0016791)
- Rv1364c: enables, IDA PMID:19700407
- sapM: enables, TAS
- Rv3376 (Phosphatase Rv3376): enables, IDA PMID:21228491
- gpgP (Glucosyl-3-phosphoglycerate phosphatase): enables, IDA PMID:22355692
- Rv3378c: enables, IDA PMID:19583202

phosphate ion binding (molecular function, GO:0042301)
- Rv0805: enables, IDA PMID:17059828
- pstS1 (Phosphate-binding protein PstS 1): enables, IDA PMID:8294447

phosphatidate cytidylyltransferase activity (molecular function, GO:0004605)
- cdsA (Phosphatidate cytidylyltransferase): enables, ISS

phosphatidylcholine lysophospholipase A1 activity (molecular function, GO:0004622)
- Rv0183: NOT enables, IDA PMID:17784850

phosphatidylcholine phospholipase C activity (molecular function, GO:0034480)
- plcB: enables, IMP PMID:12100560; enables, EXP PMID:20736081; enables, EXP PMID:8757862
- plcA: enables, IMP PMID:12100560; enables, EXP PMID:20736081; enables, EXP PMID:8757862
- plcC (Phospholipase C C): enables, IMP PMID:12100560; enables, EXP PMID:20736081
- lipF: enables, EXP PMID:18535356
- plcD (Phospholipase C D): enables, IMP PMID:12100560; enables, EXP PMID:20736081

phosphatidylethanolamine binding (molecular function, GO:0008429)
- mmpL3: enables, ISS

phosphatidylglycerol binding (molecular function, GO:1901611)
- mmpL3: enables, ISS

phosphatidylinositol alpha-mannosyltransferase activity (molecular function, GO:0043750)
- pimE: enables, IDA PMID:16803893
- pimB: enables, IDA PMID:19395496
- pimA: enables, IDA PMID:12068013; enables, EXP PMID:15939292

phosphatidylinositol binding (molecular function, GO:0035091)
- lprG: enables, IDA PMID:20694006
- mmpL3: enables, ISS

phosphatidylinositol-3-phosphate phosphatase activity (molecular function, GO:0004438)
- ptpA (Low molecular weight protein-tyrosine phosphatase A): NOT enables, IDA PMID:15753315
- sapM: enables, IDA PMID:15753315

phosphatidylinositol-4,5-bisphosphate phosphatase activity (molecular function, GO:0106019)
- ptpB (Triple specificity protein phosphatase PtpB): enables, IDA PMID:36227980

phosphatidylinositol-4-phosphate phosphatase activity (molecular function, GO:0043812)
- ptpB: enables, IDA PMID:36227980

phosphoenolpyruvate phosphatase activity (molecular function, GO:0050189)
- sapM: enables, IDA PMID:11073936

phosphoglucomutase activity (molecular function, GO:0004614)
- pmmA (Probable phosphomannomutase PmmA (PMM) (Phosphomannose mutase)): enables, IDA PMID:16238626

phosphoglycerate dehydrogenase activity (molecular function, GO:0004617)
- serA: enables, IDA PMID:15668250; enables, IDA PMID:17761677; enables, IDA PMID:18627175

phosphoglycerate mutase activity (molecular function, GO:0004619)
- gpm2: NOT enables, IDA PMID:16672613
- PE_PGRS11: enables, IDA PMID:20558725

phosphoglycerate phosphatase activity (molecular function, GO:0050192)
- sapM: enables, IDA PMID:11073936

phosphomannomutase activity (molecular function, GO:0004615)
- pmmA: enables, IDA PMID:16238626

phosphopantetheine binding (molecular function, GO:0031177)
- mbtB: enables, IDA PMID:9831524
- ppsA: enables, IDA PMID:15749014

phosphopantothenoylcysteine decarboxylase activity (molecular function, GO:0004633)
- coaBC (Coenzyme A biosynthesis bifunctional protein CoaBC): enables, IDA PMID:17679145

phosphoprotein phosphatase activity (molecular function, GO:0004721)
- ndkA: enables, TAS
- pstP: enables, IDA PMID:16873379; enables, IDA PMID:10200974; enables, IDA PMID:16817899

phosphopyruvate hydratase activity (molecular function, GO:0004634)
- eno (Enolase): enables, EXP PMID:27569900; enables, EXP PMID:37385399

phosphorelay response regulator activity (molecular function, GO:0000156)
- Rv0600c (Sensor histidine kinase component HK1): enables, IDA PMID:19246748
- tcrA (Transcriptional regulatory protein TcrA): enables, IDA PMID:19246748

phosphorelay sensor kinase activity (molecular function, GO:0000155)
- tcrY: enables, IDA (has input UniProtKB:O69730) PMID:19962420
- pdtaS: enables, IDA PMID:16026786
- prrB: enables, IDA PMID:16472747
- Rv0601c (Sensor histidine kinase component HK2): enables, IDA PMID:19246748
- devS: enables, IDA PMID:15033981; enables, IDA PMID:12071717
- dosT: enables, IDA PMID:15033981
- senX3 (Sensor-like histidine kinase SenX3): enables, IDA (has input UniProtKB:P9WGL9) PMID:11101667
- mprB (Signal transduction histidine-protein kinase/phosphatase MprB): enables, IDA (has input UniProtKB:P9WGM9) PMID:14638785

phosphotransferase activity, for other substituted phosphate groups (molecular function, GO:0016780)
- wecA: enables, IDA PMID:20637039

polyphosphate kinase activity (molecular function, GO:0008976)
- ppk: enables, IDA PMID:17630969; enables, IDA PMID:21179463
- ppk2: enables, IDA PMID:19843229

polyphosphate-glucose phosphotransferase activity (molecular function, GO:0047330)
- ppgK: enables, IDA PMID:8617763

porin activity (molecular function, GO:0015288)
- arfA: enables, IDA PMID:9657995; enables, IDA PMID:16803587; NOT enables, IDA PMID:21410778
- mctB (Copper transporter MctB): enables, IDA PMID:18434314

potassium ion binding (molecular function, GO:0030955)
- leuA: enables, IDA PMID:16684501; enables, IDA PMID:17577419

prephenate dehydratase activity (molecular function, GO:0004664)
- pheA: enables, IDA PMID:15753077

prephenate dehydrogenase (NAD+) activity (molecular function, GO:0008977)
- tyrA: enables, IDA PMID:16889979

prophage integrase activity (molecular function, GO:0008979)
- Rv1586c (Probable PhiRv1 integrase): enables, IDA PMID:15752208

propionyl-CoA carboxylase activity (molecular function, GO:0004658)
- accE5: enables, IDA PMID:16354663; enables, IDA PMID:16385038
- accD4: enables, IDA PMID:16354663
- accD5: enables, IDA PMID:16354663
- accA3: enables, IDA PMID:16354663

proteasome binding (molecular function, GO:0070628)
- pup: enables, IDA PMID:18832610; enables, IPI with UniProtKB:P9WQN5 PMID:20203624; enables, IPI with UniProtKB:P9WQN5 PMID:19761766
- bpa (Bacterial proteasome activator): enables, IDA PMID:25469515

protein N-terminal-serine acetyltransferase activity (molecular function, GO:1990189)
- rimI (N-alpha-acetyltransferase RimI): enables, EXP PMID:27353550
